Relations of Homo sapiens CAAP1 in MSigDB transcription factor motif sets, through Pathway Commons

CAAP1 has its expression controlled by E4F1; ELK1; GABPA; GABPB2.